Organism: Homo sapiens
Source: Human Phenotype Ontology gene annotations

Genes with this phenotype in their diseases (22):
- SLC9A3 (solute carrier family 9 member A3): Cystic fibrosis (ORPHA:586, occasional)
- KCNN4 (potassium calcium-activated channel subfamily N member 4): Cystic fibrosis (ORPHA:586, occasional)
- MIF (macrophage migration inhibitory factor): Cystic fibrosis (ORPHA:586, occasional)
- DCTN4 (dynactin subunit 4): Cystic fibrosis (ORPHA:586, occasional)
- CEACAM6 (CEA cell adhesion molecule 6): Cystic fibrosis (ORPHA:586, occasional)
- CLCA4 (chloride channel accessory 4): Cystic fibrosis (ORPHA:586, occasional)
- GUCY2C (guanylate cyclase 2C): intestinal obstruction in the newborn due to guanylate cyclase 2C deficiency (OMIM:614665, 11/15)
- TGFB1 (transforming growth factor beta 1): Cystic fibrosis (ORPHA:586, occasional); cystic fibrosis (OMIM:219700)
- GSTM3 (glutathione S-transferase mu 3): Cystic fibrosis (ORPHA:586, occasional)
- STX1A (syntaxin 1A): Cystic fibrosis (ORPHA:586, occasional)
- SLC11A1 (solute carrier family 11 member 1): Cystic fibrosis (ORPHA:586, occasional)
- SLC6A14 (solute carrier family 6 member 14): Cystic fibrosis (ORPHA:586, occasional)
- CFTR (CF transmembrane conductance regulator): Cystic fibrosis (ORPHA:586, occasional); cystic fibrosis (OMIM:219700)
- SLC26A9 (solute carrier family 26 member 9): Cystic fibrosis (ORPHA:586, occasional)
- HMOX1 (heme oxygenase 1): Cystic fibrosis (ORPHA:586, occasional)
- GCLC (glutamate-cysteine ligase catalytic subunit): Cystic fibrosis (ORPHA:586, occasional)
- SLC18A3 (solute carrier family 18 member A3): congenital myasthenic syndrome 21 (OMIM:617239, 1/2)
- EDNRA (endothelin receptor type A): Cystic fibrosis (ORPHA:586, occasional)
- FCGR2A (Fc gamma receptor IIa): cystic fibrosis (OMIM:219700)
- SERPINA1 (serpin family A member 1): Cystic fibrosis (ORPHA:586, occasional)
- HFE (homeostatic iron regulator): Cystic fibrosis (ORPHA:586, occasional)
- CEACAM3 (CEA cell adhesion molecule 3): Cystic fibrosis (ORPHA:586, occasional)

Phenotype: Meconium ileus
Obstruction of the intestine due to abnormally thick meconium.
Identifier: HP:0004401
Synonyms: Meconium ileus in neonates
Parent terms: is a Mechanical ileus
